# DNA topoisomerase type I (single strand cut, ATP-independent) activity

Organism: Canis lupus familiaris
Source: Gene Ontology annotations
Aspect: molecular function
Evidence codes: IBA biological aspect of ancestor; IEA electronic annotation

Catalysis of a DNA topological transformation by transiently cleaving one DNA strand at a time to allow passage of another strand; changes the linking number by +1 per catalytic cycle.

Genes annotated directly (3):
- TOP1 (DNA topoisomerase I): enables, IEA; IBA
- TOP3A (DNA topoisomerase III alpha): enables, IEA; IBA
- TOP3B (DNA topoisomerase III beta): enables, IEA; IBA

Identifier: GO:0003917
Synonyms: type I DNA topoisomerase activity; type I topoisomerase activity
Parent terms: is a DNA topoisomerase activity
